Transcription factor: ARID5A (AT-rich interaction domain 5A)
Species: Homo sapiens
Database: ChEA3 tissue library, upper GI
Content: genes co-expressed with the factor in samples of this tissue

Co-expressed genes (300):
MEDAG, ITGA5, SOCS3, C7, CH17-39B16.5, C3, HTR2B, TACC1, ITGB3, THBD, PALLD, TLN1, GPX3, ZBTB47, ZYX, AQP1, GSN, ITGA7, HCRTR1, CILP, USP9YP28, PRUNE2, GEM, RBM22P3, CBX7,
TMEM252, TPSAB1, SORBS1, ZNF106, FLNA, MAOA, SFRP5, SUSD6, AC004076.9, JADE2, RP11-536P16.5, NT5DC3, CEBPD, CNN1, LMO3, NIBAN1, ERRFI1, KLF9, TAGLN, CRISPLD2, C4A, AC013264.1, AOX1, CACNA1H, TPSB2,
IGFBP6, FOSL2, NRP2, BCL2A1, SOD3, CSRP1, SELP, PYGB, SAMHD1, DOCK2, PPP1R12B, HMCN1, ALDH1B1, CCDC69, CSRNP1, TNS1, NACC2, HLA-E, PLXND1, EPAS1, DYSF, ANTXR2, HSPG2, KIF1C, HSPB8,
MYOC, PKD1P5, SPSB1, LPP, SYNPO2, SVIL, PGM5, RP11-106M3.5, IL1R1, RP11-232D9.2, VWF, FBXO32, PRELP, DAAM2, TBC1D16, ATL3, RP11-545A16.3, ACTN1, KLF13, FLNC, MCAM, CHRDL1, AC096949.1, LRP1, ATP5PBP5,
IRF2BPL, RP11-41L14.1, MYZAP, RASL12, FKBP5, SYPL2, AL135787.1, TRIM25, SMTN, UBE2CP3, PDCD1, TAGLN2P1, RPS6KA2, DUSP3, ITPR1, CORO6, CAVIN1, CASTOR2, MYH11, TCAF1P1, PLIN4, ARRDC4, PIP5K1C, MCTP1, SGMS2,
A2M, TNXB, CST7, JPH2, MGAT5, ABCB10P4, TPM2, ALPK3, ATP8B2, GFPT2, AOC3, CCDC85C, LAMB2, RP3-468K18.7, GJA1, NEDD9, ZFP36, KLHL11, HLF, CSF2RB, EOGT, SUN2, NCR3LG1, LONRF1, SCUBE1,
ZC3HAV1, GATA2, RPS26P56, HIPK3, H2AC7, ZHX3, RPL7L1P9, MAMDC2, MAFG, PLEKHF1, ITGAM, RP11-15E1.6, RASSF3, ATP5F1AP2, PKD1, MBNL1, IGHD, COL12A1, DOCK11, RP11-217O12.1, F8, TMEM245, IL6ST, LATS2, MSX1,
CCDC3, RP11-1212A22.1, PHC3, CLIC4, PTPRB, TMEM273, COL4A6, PIK3R5, KCND3, JCAD, STK40, RP5-875O13.7, EPHA7, COL4A4, JUNB, DMPK, TIMP3, IRAG1, SIGLEC1, CNTNAP3P2, S1PR1, CTD-2224J9.8, TMTC1, MAVS, SLC38A1,
CASQ2, SHKBP1, C5orf58, KCNMA1, KLHL36, BCL6, INSIG1, CEACAM3, TMPRSS6, MAOB, ABL1, FGL2, SLA, PDZD8, GFI1, VAC14, THBS1, ADAM15, HMOX1, CRIM1, RPL6P27, SLAMF1, SCARA5, LAMC1, DNAJB5P1,
APOD, MGAT1, C4B, MYO1C, C1S, TENT5B, GUCD1, AAK1, ABC13-47488600E17.1, PIGCP1, GMFB, ARHGAP10, RP11-114M1.3, NPR1, RP11-259G18.1, GAS2L1, AC013461.1, PI16, VCL, MTA2, PTGS1, DNASE1L1, MAST3, NUDT19P5, SYCE1,
SKI, AC005682.6, EIF4EBP2, RPL23AP26, STOM, NCS1, RDH10, HAS1, CTC-429P9.4, LTBP1, ITPKB, CHADL, AMOTL1, FCER2, MCM9, GBP2, SPATA31H1, SLC25A1P5, ZNF209P, MEIS3P1, IGHV3OR16-13, AMELX, AC027612.4, GTF2IP3, CST2,
SRF, CUX1, RP11-341D18.5, LONRF2P2, CTB-187L3.1, COL18A1, FILIP1L, AC009487.6, RP11-198M15.1, HNRNPMP1, RP11-557J10.3, RP11-488C13.1, PPP1R12C, FRG1FP, TXNDC11, TMEM95, AVPR2, ATP10A, KDR, NABP1, PLN, RHBDF1, GABRA5, AC005795.1, RAB3IL1
